Gene list: Exocytosis: Vesicle Fusion
Species: Homo sapiens
Database: Enrichr library Elsevier Pathway Collection
Set type: genes taking part in a curated pathway
Resource: http://www.transgene.ru/disease-pathways/

Genes (16):
VAMP2 STX1A RAB11FIP5 NAPA OTOF CPLX1 RAB4A RAB11A SYN1 MYO6 UNC13B RAB3A SYT1 NAPG NSF SNAP25
